KLHL9
Homo sapiens, miEAA, NPInter mature

microRNAs (31):
- hsa-miR-606
- hsa-miR-499a-3p
- hsa-miR-3198
- hsa-miR-567
- hsa-miR-323a-3p
- hsa-miR-223-3p
- hsa-miR-301b-3p
- hsa-miR-573
- hsa-miR-2053
- hsa-miR-590-3p
- hsa-miR-301a-3p
- hsa-miR-192-3p
- hsa-miR-381-3p
- hsa-miR-466
- hsa-miR-607
- hsa-miR-4309
- hsa-miR-586
- hsa-miR-140-3p
- hsa-miR-297
- hsa-miR-182-3p
- hsa-miR-300
- hsa-miR-655-3p
- hsa-miR-410-3p
- hsa-miR-205-3p
- hsa-miR-15b-3p
- hsa-miR-4328
- hsa-miR-4295
- hsa-miR-369-3p
- hsa-miR-935
- hsa-miR-570-3p
- hsa-miR-641
